Gene set: positive regulation of synapse assembly (GO:0051965)
Species: Caenorhabditis elegans
Database: WormEnrichr library GO Biological Process GeneRIF Predicted zscore
Set type: genes predicted for the term from their co-expression with genes already linked to it

Genes (200):
max-1, plc-1, jip-1, prhg-1, unc-2, nssp-70, unc-7, slo-2, lim-9, cfi-1, Y64G10A.7, tag-180, glc-3, nca-2, unc-18, unc-16, marc-5, eat-4, nrx-1, glb-25, egl-2, mfsd-6, nep-21, madd-4, clh-2,
clip-1, egl-10, acy-2, pll-1, klp-4, unc-31, abts-3, ubc-17, plx-2, qui-1, mpz-1, DH11.5, dyn-1, lgc-56, mgl-2, T12A7.2, unc-1, npr-7, pitp-1, cccp-1, F54E4.3, snt-4, pdfr-1, H11E01.3, kin-2,
syg-1, cha-1, VM106R.1, dop-5, F28E10.1, npr-2, rhgf-1, ptp-3, gar-2, rbf-1, ilcr-1, unc-44, lad-2, C26D10.6, ZK721.3, lgc-46, dmsr-1, rab-3, H10E21.5, unc-104, egl-8, Y47A7.2, tba-5, trk-1, che-12,
cla-1, unc-73, gbb-1, syd-1, cab-1, unc-64, tyra-3, lev-10, kin-1, unc-79, lin-2, F54G2.1, tax-6, F32B5.7, ncx-4, B0198.3, nhr-157, aex-3, gpa-7, gpcp-1, mgl-3, kvs-3, tpa-1, gar-1, rimb-1,
ptl-1, acy-1, nrsn-1, fmil-1, sipa-1, K05F1.6, dyc-1, jph-1, cah-6, ccb-1, dmsr-8, cal-4, nep-26, dgk-3, Y54G2A.26, dop-2, dgk-5, unc-36, lin-14, pde-4, atln-2, ZK265.7, T28D6.5, egl-21, frm-8,
W05H12.1, unc-10, mig-39, lec-3, aat-5, seb-3, kcc-2, amt-3, flp-1, zfh-2, cest-19, pde-1, slo-1, egl-19, ctbp-1, kcnl-1, arcp-1, twk-2, tbc-16, sul-2, nep-11, cdka-1, trp-2, daf-37, F19C6.3,
dgk-1, hif-1, gbb-2, cmk-1, T28D6.4, twk-39, tom-1, unc-43, hda-4, daf-5, lge-1, cpna-5, F21D12.3, sad-1, lgc-39, unc-41, sta-1, unc-80, inx-1, tmc-1, unc-103, pghm-1, ZC581.9, C03H5.6, unc-53,
tbc-8, unc-58, camt-1, nhr-1, T23F2.2, exp-2, rgs-6, ida-1, jnk-1, olrn-1, lfi-1, frm-3, bug-1, mec-1, unc-77, shl-1, dop-1, rpy-1, F10E7.9, unc-14, ncs-2, unc-13, unc-9, ckr-2, grk-2
